# cytoskeleton

Organism: Mus musculus
Source: Gene Ontology annotations
Aspect: cellular component
Further genes annotated only to more specific terms: 1876
Evidence codes: IBA biological aspect of ancestor; IDA direct assay; IEA electronic annotation; ISO sequence orthology; ISS sequence or structural similarity; NAS non-traceable author statement; TAS traceable author statement

A cellular structure that forms the internal framework of eukaryotic and prokaryotic cells. The cytoskeleton includes intermediate filaments, microfilaments, microtubules, the microtrabecular lattice, and other structures characterized by a polymeric filamentous nature and long-range order within the cell. The various elements of the cytoskeleton not only serve in the maintenance of cellular shape but also have roles in other cellular functions, including cellular movement, cell division, endocytosis, and movement of organelles.

Genes annotated directly (59):
- Acta2 (actin alpha 2, smooth muscle, aorta): located in, IDA (part of lung) PMID:16989802; IEA
- Actb (actin, beta): located in, IDA PMID:24327345; IEA; ISO
- Add1 (adducin 1): is active in, IBA | located in, IDA PMID:10485892; IEA
- Add3 (adducin 3): is active in, IBA | located in, IDA PMID:10485892; IEA; ISO
- Akap5 (A kinase anchor protein 5): located in, IDA (part of acinar cell; part of parotid gland) PMID:20164376
- Ambra1 (autophagy/beclin 1 regulator 1): is active in, IEA; ISO | located in, IEA
- Arc (activity regulated cytoskeletal-associated protein): located in, TAS PMID:10727859; IEA
- Arhgef2 (Rho/Rac guanine nucleotide exchange factor 2): is active in, IBA | located in, ISS; IEA; ISO
- Becn1 (beclin 1, autophagy related): located in, ISS PMID:9765397
- Bin1 (bridging integrator 1): colocalizes with, ISO
- Clu (clusterin): colocalizes with, IEA; ISO
- Cnn1 (calponin 1): located in, IEA; ISO PMID:8616889
- Coro1c (coronin, actin binding protein 1C): located in, TAS PMID:10461187; IDA PMID:25074804; IEA
- Des (desmin): located in, IDA (part of skeletal muscle tissue) PMID:11694502; IEA
- Dvl2 (dishevelled segment polarity protein 2): located in, NAS PMID:8856345
- Dynll1 (dynein light chain LC8-type 1): located in, IDA (part of T cell) PMID:15136728; IEA; ISO
- Dyrk1a (dual-specificity tyrosine phosphorylation regulated kinase 1a): colocalizes with, ISO | located in, IDA PMID:24327345
- Eppk1 (epiplakin 1): located in, IDA PMID:25617501; IEA; ISO
- Fgr (FGR proto-oncogene, Src family tyrosine kinase): colocalizes with, IEA; ISO | located in, IEA
- Gfap (glial fibrillary acidic protein): located in, IDA PMID:29350434; IEA
- Gys2 (glycogen synthase 2): located in, ISS; ISO
- Hip1r (huntingtin interacting protein 1 related): located in, IDA PMID:10613908
- Itgb1bp1 (integrin beta 1 binding protein 1): is active in, IBA | located in, IDA PMID:16741948; IEA
- Klhl41 (kelch-like 41): is active in, IBA | located in, IDA PMID:18178185; IEA
- Krt14 (keratin 14): is active in, IBA | located in, IDA PMID:17227889
- Krt16 (keratin 16): is active in, IBA | located in, IEA; ISO
- Llgl1 (LLGL1 scribble cell polarity complex component): located in, IDA PMID:7542763; IEA
- Lrrc10 (leucine rich repeat containing 10): is active in, IBA | located in, IDA (part of cardiac muscle cell) PMID:15830381
- Mapk1 (mitogen-activated protein kinase 1): located in, TAS PMID:19565474
- Mapk3 (mitogen-activated protein kinase 3): located in, TAS PMID:19565474; IEA
- Med28 (mediator complex subunit 28): located in, IDA PMID:15467741
- Mical2 (microtubule associated monooxygenase, calponin and LIM domain containing 2): is active in, ISO
- Mtcl1 (microtubule crosslinking factor 1): located in, IDA PMID:23902687; IEA; ISO
- Mybpc1 (myosin binding protein C, slow-type): located in, TAS PMID:8618961
- Mybpc2 (myosin binding protein C, fast-type): located in, TAS PMID:8618961
- Mybpc3 (myosin binding protein C, cardiac): located in, TAS PMID:8618961
- Myo18a (myosin XVIIIA): located in, IDA PMID:10733906; IEA
- Myom1 (myomesin 1): located in, TAS PMID:8618961
- Myom2 (myomesin 2): located in, TAS PMID:8618961
- Nf2 (neurofibromin 2): located in, IDA PMID:15467741; IEA
- Nod2 (nucleotide-binding oligomerization domain containing 2): located in, ISS; ISO
- Nos1 (nitric oxide synthase 1, neuronal): located in, IDA PMID:7545544
- Notch1 (notch 1): located in, ISS
- Palld (palladin, cytoskeletal associated protein): located in, IDA PMID:10931874; IEA; ISO
- Plekhn1 (pleckstrin homology domain containing N1): is active in, IBA | located in, ISS; IEA; ISO
- Ppp1r9a (protein phosphatase 1, regulatory subunit 9A): located in, IEA; ISO PMID:16525025
- Prepl (prolyl endopeptidase-like): is active in, IBA | located in, IDA (part of neuron) PMID:23485813; IEA
- Pstpip2 (proline-serine-threonine phosphatase-interacting protein 2): located in, IDA PMID:9804817
- Rock1 (Rho-associated coiled-coil containing protein kinase 1): is active in, IBA | located in, IDA PMID:16741948; IEA
- Shroom2 (shroom family member 2): located in, IDA PMID:16684770; IEA
- Shroom3 (shroom family member 3): located in, IDA PMID:10589677; IEA
- Snca (synuclein, alpha): located in, IDA (part of corpus striatum) PMID:17077307
- Sorbs1 (sorbin and SH3 domain containing 1): located in, IDA PMID:15777793; IEA
- Spry2 (sprouty RTK signaling antagonist 2): is active in, IBA | located in, IDA (part of cardiocyte) PMID:18508928; IEA
- Src (src proto-oncogene, non-receptor tyrosine kinase): located in, IDA PMID:12615910; IEA
- Tenm1 (teneurin transmembrane protein 1): located in, ISS; IEA
- Tmod1 (tropomodulin 1): is active in, IBA | located in, TAS PMID:8618961; IEA
- Uxt (ubiquitously expressed prefoldin like chaperone): located in, IEA; ISO; ISS PMID:10087202
- Vim (vimentin): located in, IEA; ISO PMID:16769727

Genes annotated directly: located in, IEA (615):
Abi1, Abi2, Abl1, Abl2, Ablim1, Abra, Abraxas2, Acta1, Actbl2, Actc1, Acte1, Actg1, Actg2, Actl11, Actl7a, Actl7b, Actn2, Actr10, Actr1a, Actr1b, Actr2, Actr3, Actr3b, Actr6, Actrt1,
Actrt2, Actrt3, Adcy10, Aif1, Aif1l, Ajuba, Akap12, Akap13, Amph, Anapc7, Ank1, Ank2, Ank3, Ankra2, Anln, Apbb1ip, Apc, Apc2, Appbp2, Arap3, Arfgef2, Arhgap21, Arhgap24, Arhgap26, Arhgap39,
Arhgef18, Arhgef40, Arl6ip5, Arpc1a, Arpc1b, Arpc2, Arpc3, Arpc4, Arpc5, Arpc5l, Atat1, Atxn7, Auts2, Avil, Baiap2, Baiap2l1, Bbln, BC024139, Bcas3, Bfsp1, Bicd2, Bicdl1, Bin3, Brk1, Bsn,
Cabyr, Calcoco2, Camk2b, Camsap1, Camsap2, Camsap3, Capza1, Capza3, Capzb, Carmil1, Carmil2, Cass4, Catip, Ccdc181, Ccdc38, Ccdc42, Ccdc6, Ccsap, Ccser2, Cd2ap, Cdc42se1, Cdc42se2, Cdk5rap3, Cep170b, Cfap100,
Cfap221, Cfap53, Cfap61, Cfl1, Cfl2, Chp1, Cib1, Ckap2, Ckap4, Clasp1, Clasp2, Clic5, Clip1, Clip2, Clns1a, Cnot12, Cobl, Coro1a, Coro1b, Coro2b, Cotl1, Crmp1, Csrp3, Cstpp1, Ctnna1,
Ctnna2, Ctnna3, Ctnnal1, Ctnnb1, Cttn, Cyld, Dag1, Dbnl, Dcdc2a, Dclk2, Dctn1, Dctn4, Dctn5, Dctn6, Def6, Dennd2a, Dgkg, Dgkh, Diaph1, Disc1, Dmd, Dmtn, Dnah14, Dnah5, Dnai1,
Dnajc24, Dnajc7, Dnm2, Dnm3, Dnmbp, Dock2, Dpysl2, Drc4, Dsp, Dst, Dync1h1, Dync1i2, Dync1li2, Dync2h1, Dynlrb1, Dynlrb2, Dynlt2a1, Dynlt3, Elmod3, Eml1, Eml2, Eml3, Eml4, Eml5, Enah,
Enc1, Epb41, Epb41l1, Epb41l2, Epb41l3, Epb41l4a, Epb42, Erc2, Ermn, Espn, Evl, Evpl, Ezr, Fam110c, Fam161a, Fam161b, Fcgr2b, Fer, Fermt1, Fermt2, Fes, Fgd1, Fgd2, Fgd3, Fgd4,
Fgd5, Fgd6, Filip1, Fkbp4, Flii, Flna, Flnb, Flnc, Fmn1, Fmn2, Fnbp1, Fnbp1l, Frmd4a, Frmd4b, Fscn2, Fscn3, Fuz, Gabarap, Gabarapl1, Gan, Gapdh, Gapdhrt, Gapdhrt2, Gas2l1, Gas2l2,
Gas2l3, Gper1, Gphn, Grin2b, Gsn, Gtse1, Hap1, Hck, Hdac6, Hook1, Hook2, Hook3, Ift20, Ift43, Ift54, Ift88, Ina, Inpp5d, Inppl1, Invs, Ipp, Iqcg, Ivns1abp, Jakmip1, Jmy,
Jup, Kalrn, Katnal1, Katnal2, Katnb1, Katnip, Kazn, Kcnab2, Kcnc3, Kif12, Kif13b, Kif16b, Kif17, Kif18b, Kif19a, Kif19b, Kif1a, Kif1b, Kif1c, Kif20b, Kif21a, Kif21b, Kif22, Kif26a, Kif26b,
Kif27, Kif2a, Kif2c, Kif3a, Kif3b, Kif3c, Kif4, Kif5a, Kif5b, Kif5c, Kif6, Kif9, Kifbp, Kifc2, Kifc3, Kitl, Klc1, Klc2, Klc3, Klc4, Klhl1, Klhl2, Klhl3, Klhl4, Klhl5,
Krit1, Krt71, Krt8, Ky, Lasp1, Lca5, Lcp1, Lima1, Limk1, Lrguk, Lrrc26, Lrrc49, Lrrk2, Lzts3, Macf1, Map10, Map1a, Map1b, Map1lc3a, Map1lc3b, Map1s, Map2, Map2k6, Map4, Map6,
Map6d1, Map7, Map7d1, Map7d2, Map9, Mapre1, Mapre2, Mapre3, Mapt, Marcks, Marcksl1, Mark2, Marveld1, Mast1, Mast2, Matcap1, Mefv, Mical1, Mical3, Micall2, Mid1, Mid1ip1, Mid2, Misp, Mprip,
Msn, Msrb1, Mta1, Mtcl2, Mtss1, Mtus2, Mvb12a, Mycbp2, Myh9, Myl9, Myo10, Myo15a, Myo15b, Myo19, Myo1f, Myo3a, Myo3b, Myo7a, Myo7b, Myo9b, Myot, Nav1, Nav2, Nav3, Nde1,
Ndel1, Nedd9, Nefl, Nek8, Nexn, Nos3, Nostrin, Nphp4, Nr1i3, Nsmf, Nudc, Numa1, Odf1, Osbpl10, Pacsin2, Pafah1b1, Pard3, Parva, Parvb, Parvg, Pbxip1, Pcm1, Pde4d, Pde4dip, Pdlim2,
Pdlim7, Pdxp, Peak1, Pfn1, Pfn2, Pfn3, Pfn5, Pgm5, Pias1, Pick1, Pkn2, Plec, Plek2, Plekhg3, Plekhh1, Plekhh2, Plekhh3, Ppl, Ppp1r12b, Ppp1r18, Ppp1r42, Ppp1r9b, Ppp2r2b, Prkce, Prph,
Pstpip1, Ptk2, Ptpn13, Ptpn14, Ptpn21, Ptpn3, Ptpn4, Ptpn7, Pxn, Rab29, Rab3ip, Rai14, Raph1, Rapsn, Rassf1, Rassf3, Rassf5, Rcc2, Rdx, Rflna, Rflnb, Rhoa, Rhof, Rigi, Rimbp3,
Rin1, Rnd1, Rnf128, Rtn2, Rusc1, S100a8, S100a9, Sack1h, Scin, Sdcbp, Septin1, Septin10, Septin11, Septin12, Septin2, Septin3, Septin5, Septin7, Septin8, Septin9, Sgca, Sgcb, Sgcd, Sgce, Sgcg,
Sgcz, Sh3kbp1, Shroom1, Shroom4, Shtn1, Sipa1l1, Sirt2, Slain1, Slain2, Smtn, Snta1, Sntb1, Sntb2, Sntg2, Sorbs2, Sorbs3, Spag17, Spag4, Spag6l, Spast, Spata7, Specc1l, Spef1, Spef2, Spire1,
Spire2, Spmip6, Spta1, Sptan1, Sptb, Sptbn1, Sptbn2, Sptbn4, Srcin1, Ssh1, Ssh2, Ssh3, Stim1, Stk33, Stk38l, Stmn1, Stoml2, Strbp, Svbp, Svil, Swap70, Sympk, Syne1, Syne2, Synj2,
Synm, Synpo, Synpo2l, Taok2, Tbc1d21, Tbca, Tbcb, Tbce, Tbcel, Tchp, Tcp11l2, Tek, Tgfb1i1, Tlk2, Tln1, Tln2, Tm4sf19, Tmco5a, Tmsb10, Tmsb15a, Tmsb15b1, Tmsb15b2, Tmsb4x, Tns1, Tns4,
Togaram1, Tor1a, Tpgs2, Tpm1, Tpm2, Tpm3, Tpm4, Tppp, Tppp3, Tradd, Traf4, Trib2, Trim36, Trim46, Trim54, Trim67, Trip10, Tsga10ip, Ttc17, Ttc28, Ttll1, Ttll10, Ttll11, Ttll3, Ttll6,
Ttll8, Ttll9, Tuba1a, Tuba1b, Tuba1c, Tuba8, Tubal3, Tubb1, Tubb2a, Tubb2b, Tubb3, Tubb4a, Tubb4b, Tubb5, Tubb6, Twf1, Twf2, Uaca, Ubr4, Ubxn11, Ucma, Ush1c, Ush1g, Utrn, Vash2,
Vasp, Vil1, Was, Wasf1, Wasf2, Wasf3, Wasl, Wdr1, Wdr47, Wdr90, Wipf1, Wipf2, Wipi1, Zfp185, Zyx

Genes annotated directly: is active in, IBA (51):
Ccdc110 Ccdc146 Cdc42bpa Cdc42bpb Cdc42bpg Cfap58 Cimap1a Cimap1b Cimap1c Cimap1d Dyrk2 Dyrk3 Dyrk4 Gm14137 Kank1 Kank3 Kank4 Krt10 Krt12 Krt13 Krt15 Krt17 Krt18 Krt19 Krt20
Krt23 Krt24 Krt25 Krt26 Krt27 Krt28 Krt31 Krt32 Krt33a Krt33b Krt34 Krt35 Krt36 Krt39 Krt40 Krt42 Krt9 Rac1 Rac2 Rhobtb1 Rhobtb2 Rhog Rock2 Saxo1 Saxo2
Stpg3

Genes annotated directly: located in, IEA; ISO (25):
- Krt77 (keratin 77)
- Htra2 (HtrA serine peptidase 2)
- Cep295 (centrosomal protein 295)
- Pdlim4 (PDZ and LIM domain 4)
- Maea (macrophage erythroblast attacher)
- Mark1 (MAP/microtubule affinity regulating kinase 1)
- Nefm (neurofilament, medium polypeptide)
- Tuba4a (tubulin, alpha 4A)
- Snap25 (synaptosomal-associated protein 25)
- Pink1 (PTEN induced putative kinase 1)
- Dgkq (diacylglycerol kinase, theta)
- Trim9 (tripartite motif-containing 9)
- Nefh (neurofilament, heavy polypeptide)
- Actn1 (actinin, alpha 1)
- Myl2 (myosin, light polypeptide 2, regulatory, cardiac, slow)
- Slc30a9 (solute carrier family 30 (zinc transporter), member 9)
- Syn1 (synapsin I)
- Pdlim1 (PDZ and LIM domain 1 (elfin))
- P4hb (prolyl 4-hydroxylase, beta polypeptide)
- Tec (tec protein tyrosine kinase)
- Dynll2 (dynein light chain LC8-type 2)
- Alox8 (arachidonate 8-lipoxygenase)
- Sntg1 (syntrophin, gamma 1)
- Mvp (major vault protein)
- Myzap (myocardial zonula adherens protein)

Genes annotated directly: located in, ISO (6):
- Cmah (cytidine monophospho-N-acetylneuraminic acid hydroxylase)
- Ccin (calicin)
- Cr1l (complement C3b/C4b receptor 1 like)
- Itpkb (inositol 1,4,5-trisphosphate 3-kinase B)
- Dbn1 (drebrin 1)
- Capn10 (calpain 10)

Genes annotated directly: located in, ISS; IEA; ISO (16):
Lrpprc, Mpp2, Stom, Igf2bp2, Septin14, Pkp4, Ldb3, Cfap276, Ripor2, Itpka, Zc3h12a, Myo1e, Tnik, Ripk2, Fscn1, Trip6

Genes annotated directly: is active in, IBA | located in, IEA (17):
Cdc42ep4, Tmod3, Cdc42ep2, Lmod3, Bfsp2, Vcl, Rac3, Lmod1, Fhod1, Lmod2, Add2, Cdc42ep3, Fhod3, Cdc42ep1, Tmod4, Tmod2, Cdc42ep5

Identifier: GO:0005856
Parent terms: is a intracellular membraneless organelle
Child terms with annotated genes: axoneme (243); septin ring (13); spectrin-associated cytoskeleton (8); actin cytoskeleton (764); microtubule cytoskeleton (1549); cortical cytoskeleton (127); septin cytoskeleton (15); septin filament array (1); septin collar (1); perinuclear theca (39); ciliary rootlet (17); intermediate filament cytoskeleton (213); tubulin complex (3); microtubule bundle (6); polymeric cytoskeletal fiber (691); presynaptic cytoskeleton (7); postsynaptic cytoskeleton (28); spindle matrix (1)
